Kinase: MAPK9 (mitogen-activated protein kinase 9)
Species: Homo sapiens
Database: KEA3, STRING.bind library
Content: physical partners from STRING

Interacting proteins (30):
- APBB1 (amyloid beta precursor protein binding family B member 1)
- APBB2 (amyloid beta precursor protein binding family B member 2)
- CRK (CRK proto-oncogene, adaptor protein)
- CRKL (CRK like proto-oncogene, adaptor protein)
- DUSP8 (dual specificity phosphatase 8)
- FOS (Fos proto-oncogene, AP-1 transcription factor subunit)
- FTH1 (ferritin heavy chain 1)
- JUN (Jun proto-oncogene, AP-1 transcription factor subunit)
- JUNB (JunB proto-oncogene, AP-1 transcription factor subunit)
- JUND (JunD proto-oncogene, AP-1 transcription factor subunit)
- LAMA1 (laminin subunit alpha 1)
- MAP2K7 (mitogen-activated protein kinase kinase 7)
- MAPK10 (mitogen-activated protein kinase 10)
- MAPK8 (mitogen-activated protein kinase 8)
- MAPK8IP1 (mitogen-activated protein kinase 8 interacting protein 1)
- MAPK8IP2 (mitogen-activated protein kinase 8 interacting protein 2)
- MAPK8IP3 (mitogen-activated protein kinase 8 interacting protein 3)
- NFATC2 (nuclear factor of activated T cells 2)
- NFATC3 (nuclear factor of activated T cells 3)
- SMTNL2 (smoothelin like 2)
- SPAG9 (sperm associated antigen 9)
- SPTAN1 (spectrin alpha, non-erythrocytic 1)
- SRC (SRC proto-oncogene, non-receptor tyrosine kinase)
- SREBF1 (sterol regulatory element binding transcription factor 1)
- STRN (striatin)
- STRN3 (striatin 3)
- STRN4 (striatin 4)
- TP53 (tumor protein p53)
- WDR62 (WD repeat domain 62)
- WDR64 (WD repeat domain 64)
